Curated Gene Ontology annotations of one organism
Evidence codes: EXP inferred from experiment

alpha-copaene synthase activity (molecular function, GO:0102877)
- STS-01 (Sesquiterpene synthase 1): enables, EXP PMID:30105900
- STS-02 (Sesquiterpene synthase 2): enables, EXP PMID:30105900
- STS-10 (Sesquiterpene synthase 10): enables, EXP PMID:30105900

pentalenene synthase activity (molecular function, GO:0050467)
- STS-14 (Sesquiterpene synthase 14): enables, EXP PMID:30105900

Organism: Postia placenta Mad-698-R
